Gene list: preadipocyte cell line
Species: Homo sapiens
Database: Harmonizome dataset TISSUES Text-mining Tissue Protein Expression Evidence Scores
Set type: tissue
Association: protein-tissue associations from automated text-mining of biomedical literature
Measurement: association by text-mining

Genes (120):
- PPARG (peroxisome proliferator activated receptor gamma)
- IFI27L2 (interferon alpha inducible protein 27 like 2)
- LPL (lipoprotein lipase)
- FASN (fatty acid synthase)
- ARL4A (ARF like GTPase 4A)
- UCP1 (uncoupling protein 1)
- INS (insulin)
- THRA (thyroid hormone receptor alpha)
- GPC3 (glypican 3)
- NOC3L (NOC3 like DNA replication regulator)
- GPD1 (glycerol-3-phosphate dehydrogenase 1)
- FABP4 (fatty acid binding protein 4)
- DDT (D-dopachrome tautomerase)
- TMEM26 (transmembrane protein 26)
- CEBPD (CCAAT enhancer binding protein delta)
- STAT5B (signal transducer and activator of transcription 5B)
- PRDM16 (PR/SET domain 16)
- CFD (complement factor D)
- IRS4 (insulin receptor substrate 4)
- ELOVL1 (ELOVL fatty acid elongase 1)
- ELOVL3 (ELOVL fatty acid elongase 3)
- INSR (insulin receptor)
- NRIP1 (nuclear receptor interacting protein 1)
- PLAAT3 (phospholipase A and acyltransferase 3)
- EPSTI1 (epithelial stromal interaction 1)
- RETN (resistin)
- STAT5A (signal transducer and activator of transcription 5A)
- IRS1 (insulin receptor substrate 1)
- ADIG (adipogenin)
- CRADD (CARD and death domain containing adaptor protein)
- IRS2 (insulin receptor substrate 2)
- SOS2 (SOS Ras/Rho guanine nucleotide exchange factor 2)
- ADD1 (adducin 1)
- RXRA (retinoid X receptor alpha)
- PPARA (peroxisome proliferator activated receptor alpha)
- YIPF2 (Yip1 domain family member 2)
- PROKR1 (prokineticin receptor 1)
- PTPRE (protein tyrosine phosphatase receptor type E)
- GHR (growth hormone receptor)
- JAK2 (Janus kinase 2)
- SLC25A27 (solute carrier family 25 member 27)
- SREBF1 (sterol regulatory element binding transcription factor 1)
- WNT10B (Wnt family member 10B)
- NAMPT (nicotinamide phosphoribosyltransferase)
- SCD (stearoyl-CoA desaturase)
- MAP3K13 (mitogen-activated protein kinase kinase kinase 13)
- NELL1 (neural EGFL like 1)
- ELOVL2 (ELOVL fatty acid elongase 2)
- CCNG2 (cyclin G2)
- LIPE (lipase E, hormone sensitive type)
- AGPAT2 (1-acylglycerol-3-phosphate O-acyltransferase 2)
- ESRRG (estrogen related receptor gamma)
- CITED1 (Cbp/p300 interacting transactivator with ED-rich tail 1)
- LEP (leptin)
- HES1 (hes family bHLH transcription factor 1)
- SFTPA1 (surfactant protein A1)
- MAP3K12 (mitogen-activated protein kinase kinase kinase 12)
- PLIN1 (perilipin 1)
- MED1 (mediator complex subunit 1)
- FBLN2 (fibulin 2)
- IL11 (interleukin 11)
- AKT1 (AKT serine/threonine kinase 1)
- NR1D1 (nuclear receptor subfamily 1 group D member 1)
- ETV5 (ETS variant transcription factor 5)
- GREM1 (gremlin 1, DAN family BMP antagonist)
- DLK1 (delta like non-canonical Notch ligand 1)
- AGT (angiotensinogen)
- DGAT2 (diacylglycerol O-acyltransferase 2)
- ADM (adrenomedullin)
- IGF1 (insulin like growth factor 1)
- GH2 (growth hormone 2)
- PNPLA3 (patatin like domain 3, 1-acylglycerol-3-phosphate O-acyltransferase)
- SLC25A19 (solute carrier family 25 member 19)
- NAIP (NLR family apoptosis inhibitory protein)
- PDE3B (phosphodiesterase 3B)
- PRLR (prolactin receptor)
- ATIC (5-aminoimidazole-4-carboxamide ribonucleotide formyltransferase/IMP cyclohydrolase)
- PDS5B (PDS5 cohesin associated factor B)
- LPAR2 (lysophosphatidic acid receptor 2)
- MGLL (monoglyceride lipase)
- SLC27A1 (solute carrier family 27 member 1)
- GOT2 (glutamic-oxaloacetic transaminase 2)
- WNT10A (Wnt family member 10A)
- FOXO1 (forkhead box O1)
- ISG20 (interferon stimulated exonuclease gene 20)
- GK (glycerol kinase)
- RAMP2 (receptor activity modifying protein 2)
- ATP6AP2 (ATPase H+ transporting accessory protein 2)
- DGAT1 (diacylglycerol O-acyltransferase 1)
- SULT2A1 (sulfotransferase family 2A member 1)
- WDFY2 (WD repeat and FYVE domain containing 2)
- NOCT (nocturnin)
- PTGDR (prostaglandin D2 receptor)
- CDH11 (cadherin 11)
- NCOR1 (nuclear receptor corepressor 1)
- CCNE1 (cyclin E1)
- PROK2 (prokineticin 2)
- DBI (diazepam binding inhibitor, acyl-CoA binding protein)
- EEA1 (early endosome antigen 1)
- MYC (MYC proto-oncogene, bHLH transcription factor)
- EBF1 (EBF transcription factor 1)
- CENPV (centromere protein V)
- RB1 (RB transcriptional corepressor 1)
- MYOG (myogenin)
- CD74 (CD74 molecule)
- CALCRL (calcitonin receptor like receptor)
- ENPP2 (ectonucleotide pyrophosphatase/phosphodiesterase 2)
- ACLY (ATP citrate lyase)
- CCL5 (C-C motif chemokine ligand 5)
- DHFR (dihydrofolate reductase)
- EIF2S1 (eukaryotic translation initiation factor 2 subunit alpha)
- ADA (adenosine deaminase)
- ACTB (actin beta)
- ACTG1 (actin gamma 1)
- VCL (vinculin)
- SCARB2 (scavenger receptor class B member 2)
- CAV1 (caveolin 1)
- CD36 (CD36 molecule (CD36 blood group))
- SCARB1 (scavenger receptor class B member 1)
- ADCY2 (adenylate cyclase 2)
